Cell type: Monocyte-derived macrophage, Brain, Medulloblastoma
Species: Homo sapiens
Database: CellMarker 2.0
Papers: Astrocytic trans-Differentiation Completes a Multicellular Paracrine Feedback Loop Required for Medulloblastoma Tumor Growth. Cell 2020 (PMID 31983537)
Tissue: Brain
Condition: Medulloblastoma

Marker genes (1):
- CCR2 (C-C motif chemokine receptor 2): experiment (PMID 31983537)
